# regulation of neuromuscular synaptic transmission (GO:1900073)

Organism: Drosophila melanogaster
Source: FlyEnrichr library GO Biological Process GeneRIF
Set type: genes linked to the term through PubMed papers that mention both

Genes (14):
192347, Esyt2, GluRIIA, Hsc70-4, Lrrk, Marf, myo, nemy, Neto, Nlg4, Pak, ppk29, S6kII, tkv
